Organism: Homo sapiens
Source: Harmonizome dataset PFOCR Pathway Figure Associations 2023
Set type: pathway

Genes (14):
- SPR (sepiapterin reductase)
- TH (tyrosine hydroxylase)
- VAMP1 (vesicle associated membrane protein 1)
- PNMT (phenylethanolamine N-methyltransferase)
- MAOA (monoamine oxidase A)
- COMT (catechol-O-methyltransferase)
- CHGA (chromogranin A)
- QDPR (quinoid dihydropteridine reductase)
- PTS (6-pyruvoyltetrahydropterin synthase)
- SCG2 (secretogranin II)
- CHGB (chromogranin B)
- DDC (dopa decarboxylase)
- NPY (neuropeptide Y)
- MAOB (monoamine oxidase B)

Gene list: PMC2883337__F1
Chromaffin cell genes involved in catecholamine biosynthesis, storage, secretion and degradation (Pathway Figure Optical Character Recognition, )
Study: PMC2883337
Link: https://pfocr.wikipathways.org/figures/PMC2883337__F1.html
